Wnt signalosome
Macaca mulatta, Gene Ontology annotations

A multiprotein protein complex containing membrane-localized Wnt receptors and cytosolic protein complexes, which is capable of transmitting the Wnt signal. Contains at least a Wnt protein, LRP5 or LRP6, a member of the Frizzled (Fz) family, Axin and and a Dishevelled (DVL) protein.

Identifier: GO:1990909
Synonyms: LRP5/6 signalosome; Wnt signalosome complex; Wnt-LRP5/6 signalosome
Parent terms: is a protein-containing complex
Aspect: cellular component
Evidence codes: IBA biological aspect of ancestor; IEA electronic annotation

Genes annotated directly (1):
- ADGRA2 (adhesion G protein-coupled receptor A2): part of, IEA; IBA

Genes annotated directly: part of, IEA (8):
LRP6 RECK LRRK2 GSK3B CTNNB1 DVL1 AXIN1 DVL3
